Gene set: GOBP_POSITIVE_REGULATION_OF_DEFENSE_RESPONSE_TO_BACTERIUM
Species: Homo sapiens
Database: MSigDB 2026.2.Hs, GO biological process
Description: positive regulation of defense response to bacterium
Exact source: GO:1900426

Members (11):
- CYBA (cytochrome b-245 alpha chain)
- DUOX1 (dual oxidase 1)
- EMILIN1 (elastin microfibril interfacer 1)
- EMILIN2 (elastin microfibril interfacer 2)
- GRN (granulin precursor)
- HAVCR2 (hepatitis A virus cellular receptor 2)
- KLK3 (kallikrein related peptidase 3)
- MMRN2 (multimerin 2)
- NLRP10 (NLR family pyrin domain containing 10)
- PGC (progastricsin)
- SIGLEC16 (sialic acid binding Ig like lectin 16 (gene/pseudogene))
